Organism: Homo sapiens
Source: DisGeNET, all sources
Class: Neoplastic Process

Score 0.3 or more (36):
TP53 TSHR CTNNB1 IGF1 KRAS ALOX5 APC ATP1A1 ATP2A3 ATP2B3 BCL2 BCL2L1 CACNA1D CYP1B1 GJA1 GJB1 KCNJ5 MTRR MUC2 NF1 PRL PTMA SELENOP SLC19A1 TCN2
TXNRD1 VHL AIP ABCG2 SUZ12 AMACR TRPM7 MIR144 MIR345 MIR425 MIR497

Score 0.1 to 0.3 (2):
BRAF, RET

Score below 0.1, mostly text-mined (145):
PPARG, LGALS3, PAX8, F9, TAS2R38, PTCH1, PTEN, TERT, CCDC6, PTGS2, CDKN2A, ERBB2, FN1, HRAS, KRT19, MT-CO2, NCAM1, NRAS, TFF3, MTCO2P12, CAD, DPP4, EIF1AX, MMP1, MMP9,
MT1G, NME1, NTRK1, TPO, HT, MIR21, MIR146B, ACTB, AQP4, BSG, TSPO, RUNX2, CCND2, CD44, CD68, CD74, CDKN1A, CDKN2B, CLDN7, CSNK1G2, ACE, DIO1, DPEP1, E2F1, ECM1,
EZH1, FAP, FGFR3, FGFR2, FOXE1, FLT3, FOLH1, GAPDH, GPC3, GOT2, GRP, H2AX, HGF, NR4A1, HSPG2, IDH1, KDR, LGALS1, BCAM, TACSTD2, KMT2A, MMP2, MMP7, MMP14, MT1A,
MT1M, MUC1, MYB, NTHL1, NTRK3, PRDX1, PCNA, PCSK2, PDGFRA, PHB1, PIN1, PLK1, RELA, RXRA, RXRB, S100A4, CCL15, SDC2, SELL, SLC2A1, SRF, SSTR2, SYT1, TAF1, TIMP1,
TP53BP1, TPT1, UCHL1, EZR, WT1, FOSL1, HMGA2, SPOP, SPAG9, CLDN1, GSTO1, GDF15, PRDX6, RASSF2, NAMPT, KATNB1, NDRG1, POSTN, HPSE, CBX1, CHEK2, QPRT, SEC14L2, PDCD4, HIPK2,
CD274, STOML2, F11R, RAB23, FXYD5, SYTL2, ATF7IP, CPAP, ASH1L, ACE2, GORASP1, WNK1, MRO, GFM1, MIR126, MIR142, MIR191, RASSF10, TSTD1, HOTAIRM1

Disease: Follicular adenoma
UMLS: C0205647
